Organism: Homo sapiens
Source: Harmonizome dataset DGIdb Drug Targets 2026
Set type: drug
Association: protein-drug associations by data aggregation and curation
Measurement: association by data aggregation

Genes (15):
DRD5, DRD2, DRD4, ADRA2B, HTR1D, HTR1B, DRD3, HTR2B, ADRA2A, ADRA2C, ADRA1A, HTR2C, HTR1A, DRD1, HTR2A

Gene set: CABERGOLINE
An N-acylurea that is (8R)-ergoline-8-carboxamide in which the hydrogen attached to the piperidine nitrogen (position 6) is substituted by an allyl group and the hydrogens attached to the carboxamide nitrogen are substituted by a 3-(dimethylamino)propyl group and an N-ethylcarbamoyl group. A dopamine D2 receptor agonist, cabergoline is used in the management of Parkinson's disease and of disorders associated with hyperprolactinaemia. (Chemical Entities of Biological Interest Ontology, CHEBI_3286)
Link: https://dgidb.org/results?searchType=drug&searchTerms=CABERGOLINE
